Organism: Mus musculus
Source: Enrichr library MGI Mammalian Phenotype Level 4 2024
Set type: genes associated with a phenotype
Resource: http://www.informatics.jax.org/

Genes (33):
- Actg1 (actin, gamma, cytoplasmic 1)
- Adgrv1 (adhesion G protein-coupled receptor V1)
- Atp2b2 (ATPase, Ca++ transporting, plasma membrane 2)
- Cc2d2a (coiled-coil and C2 domain containing 2A)
- Cdc14a (CDC14 cell division cycle 14A)
- Cdh23 (cadherin related 23 (otocadherin))
- Clic5 (chloride intracellular channel 5)
- Clrn1 (clarin 1)
- Elmod1 (ELMO/CED-12 domain containing 1)
- Elmod3 (ELMO/CED-12 domain containing 3)
- Eps8l2 (EPS8-like 2)
- Espn (espin)
- Fscn2 (fascin actin-bundling protein 2)
- Gpsm2 (G-protein signalling modulator 2 (AGS3-like, C. elegans))
- Grxcr1 (glutaredoxin, cysteine rich 1)
- Grxcr2 (glutaredoxin, cysteine rich 2)
- Igf1r (insulin-like growth factor I receptor)
- Insc (INSC spindle orientation adaptor protein)
- Mir96 (microRNA 96)
- Myo6 (myosin VI)
- Myo7a (myosin VIIA)
- Otof (otoferlin)
- Pax8 (paired box 8)
- Pcdh15 (protocadherin 15)
- Prickle1 (prickle planar cell polarity protein 1)
- Ptprq (protein tyrosine phosphatase receptor type Q)
- Rdx (radixin)
- Ripor2 (RHO family interacting cell polarization regulator 2)
- Slc26a4 (solute carrier family 26, member 4)
- Smpx (small muscle protein, X-linked)
- Tecta (tectorin alpha)
- Ush1c (USH1 protein network component harmonin)
- Whrn (whirlin)

Set: Abnormal Cochlear Hair Cell Stereociliary Bundle Morphology MP:0004521
